carnosine N-methyltransferase activity
Gallus gallus, Gene Ontology annotations

Catalysis of the reaction: S-adenosyl-L-methionine + carnosine = S-adenosyl-L-homocysteine + anserine + H+.

Identifier: GO:0030735
Parent terms: is a S-adenosylmethionine-dependent methyltransferase activity
Aspect: molecular function
Evidence codes: IBA biological aspect of ancestor; IDA direct assay; IEA electronic annotation

Genes annotated directly (2):
- CARNMT1 (carnosine N-methyltransferase 1): enables, IDA PMID:26001783; IEA; IBA
- LOC771456 (histamine N-methyltransferase-like): enables, IDA PMID:23705015; IEA
